# NCIH146

Organism: Homo sapiens
Source: Harmonizome dataset CCLE Cell Line Gene Expression Profiles
Set type: cell line
Association: gene-cell line associations by differential expression of gene across cell lines
Measurement: gene expression by microarray

Small cell lung cancer cell line. (BRENDA Tissue and Enzyme Source Ontology, BTO_0003024)

High expression (708):
CNMD, KLHL1, PACRG, SLC12A1, SLC13A3, RPS6KA6, LINC00242, ERICH5, GUSBP1, TMEM207, TXLNB, LGALS14, IMPG1, SLC35D3, CSMD3, C22orf42, NEGR1, NEBL, HDX, MAPK4, MS4A15, ALDH1B1, STYK1, PKIB, ECT2,
RALYL, MAGOHB, DNAJC19, KLHDC3, IFT57, TXNL4A, MRTFB, CCKBR, ACAA2, ZIC3, RETNLB, AKAIN1, AFM, FOXP2, ATP9B, RAB26, RMC1, DLX5, CCP110, GCK, KLC1, CHIC2, SNAP25, MAGEA8, TAGLN3,
PSMB1, CSTPP1, ARX, REPS1, PKD2L1, AMBN, LINC00290, SPATA16, KCNH5, ABTB3, RELCH, NARS2, FRRS1L, PMCHL2, DCLK1, AQP4-AS1, ZNF428, KALRN, ING4, HAUS1, ELOB, TPGS2, ASTE1, TMEM178A, TCP1,
LRRC34, SLC35A5, MINDY3, PCMT1, DHPS, KCNMB2, HSF2, ZNF48, DYNC2LI1, HAGH, AQP4, LNX1, LINGO2, GALR1, GRIP1, CIMIP1, BTN1A1, KLHL41, CDH9, TMTC4, MRPL51, DYNLT1, SERTM1, KCNA4, NGB,
TRIR, SNRNP25, CCDC3, TRMT61A, DPY30, LMO3, ENY2, FRMPD4, MCRS1, ANKRD34C, DDC, SPMIP6, ELAVL3, PAQR3, PAK5, PRL, SGTA, TAFA1, ATXN8OS, CDH7, RIT2, CHL1-AS2, PEX5L, CLDN18, SP4,
MINAR1, POU6F2, INPPL1, TMEM31, PGAM2, CREBBP, KCNK13, UQCC6, SEC22A, TBCB, PDRG1, GPR12, IMMP1L, DOK6, GHRH, CLVS2, MS4A8, GPRC5B, SBK1, RASGEF1B, HNRNPUL2, CCDC34, ABHD13, SEZ6, RAB3C,
BHLHE22, TMEM74, FUZ, AMER3, DTNA, ADCY1, MOCS2, CHL1, DIPK2A, CENPW, NKAIN2, SV2B, MEA1, MAP6D1, CHST9, CD177, DCLRE1A, INA, KCNA1, CFAP91, ACRV1, SPAG16, STK32C, CNTNAP4, FXYD6,
GLT1D1, LOC100506858, HRH3, DACH2, PACS2, COPS8, GNG4, THNSL1, DBR1, NTS, HSPA1L, FXR1, SGTB, CRNKL1, FBXO5, ATP4B, DENND11, TENM1, WDR83OS, SEC61A2, TEX101, PCSK2, ADCY5, POLR3K, CLSTN2,
DPP3, KPNA1, RPRM, CELF4, MAPRE1, NTNG1, COL4A6, PCBP1-AS1, CLC, TMEM35A, ZNF324, KRT222, ATP6V1G2, FZD9, MC4R, SERP2, CAMKMT, POLR2K, SAP130, SNRPD1, CCDC112, ARMC8, ADCY8, RGS17, HINT3,
PIN4, PIPOX, DLX2, LOC100507194, NOX3, DRP2, PRELID3A, IQCK, TPH2, TPD52, TLL1, FANCL, KCTD12, ZNF681, TIMELESS, GPC2, KAT6B, CBFA2T2, DEDD2, IGSF10, EGFEM1P, ICA1, RFC4, TTC39C, GBE1,
CCM2L, CCDC39, FGF14, PRMT6, C17orf100, CFAP276, SERAC1, LOC100507353, UGT2B4, SH3GL2, PON1, H1-3, SYNPR, KIDINS220, DLX1, PPFIA2, DRC8, KHDRBS3, LOC100505920, ATP5MJ, TMEM176A, CDIN1, TMTC3, INSM2, SNN,
PLCB1, CHN2, TOPBP1, UST, PXYLP1, MRPS26, SLC67A2, DNAJA1, SYT4, SLC25A13, RNASEH2A, MAP7D2, PRDX2, LCMT1, SNX4, PRPS2, GALNT8, CCDC89, CYP7B1, ZIC2, USP13, DUSP8, ZNF480, SLC6A3, LOC100287015,
EID2, TSPYL4, MAGEB1, NXPH1, FAM167A-AS1, PDE1A, PRTFDC1, SOWAHA, CADPS2, PTS, GARIN5A, ZNF24, TMEM163, USP27X, LOC646903, ATP6V0C, TAAR1, LOC100130219, AKAP7, KCNG3, LOC283070, NABP2, ZFYVE27, ZNF347, SYT1,
IER3IP1, TKTL2, NECAP1, CCNA1, TIMM17B, HABP2, CACNA1A, ADGRL3, AHSG, TMEM186, RAPGEF4, ABHD10, COX7A2, NAP1L3, CPEB3, CDO1, SLC35G2, ATG4D, LOH12CR2, KCNA6, ST8SIA5, FOXN4, CDKN2D, PFN2, SLF1,
COL2A1, ADD2, MEIOB, CCDC83, ESYT3, ZMAT4, ATP6V1C2, NELL1, CHRM5, RFX4, KCNK17, NMNAT3, CXXC1, ARHGAP33, GCDH, CHMP1B, FGFBP3, TIMM21, AGPAT4, SPAG17, GFRA3, HSP90AB1, TIGD3, MTCL3, GBA3,
PLEKHH2, NRTN, ARL6, PROSER1, FOXA2, DUSP26, RANBP17, KLHL13, GRIK3, DPYSL4, MCF2L2, EPHB1, SLCO1A2, LYSMD4, B3GALT2, CKB, HSD17B6, QTRT2, PIK3C3, TASOR2, RNF182, LOC100499489, DPP6, AKR1C4, C17orf75,
SLC18A1, B3GALNT1, ROBO1, TSFM, DTD1, STMP1, MAGEC1, RMI2, PPP5C, REEP1, PLPPR1, EPHA7, SLC18A2, PTOV1, NOVA1, HIRIP3, ILDR2, NECAB3, DAPL1, PEX7, TEDC2, HS3ST6, GBA2, AIP, GSX2,
CMAS, FREM2, EMX1, CCNF, MCF2L-AS1, PARP8, SMAD2, EXTL3, SYN2, CSTF3, ZNF490, RPRML, LGI1, MAP6, COA8, TAB2, FAM32A, DIRAS2, ELAVL4, OPA1, CNTNAP5, DPYSL5, CEP192, SCGB1D2, HYDIN,
ZNF518B, FIG4, SEH1L, FXR2, MTMR7, MTX2, MGC45800, LGR4, COMMD7, MRPL18, PEX39, CAMK1D, LOC100506851, SMG9, ENOPH1, PCDHB10, MPC1, NLRP8, XPR1, APC, AGPAT5, DDX25, B9D2, ATP5F1A, RANBP2,
CDKL2, ERCC3, RGMA, PAH, CHD6, KCNH8, STXBP5L, PPM1L, KCTD16, COPZ1, SMAD4, MAST1, IL23A, MAGEC3, SUV39H2, USP5, PTPRZ1, HFM1, SCN2A, SSX3, STX1B, SMIM26, ING1, VWA5B2, ATP6V1A,
LINC00526, NUDT16L1, CABP7, MSS51, POLR3F, THTPA, FZD3, RNF138, CNGA4, ALKAL2, CDK1, MRPS34, GAD2, GPR171, PTBP2, ME2, GUSBP5, CRMP1, CDKN2C, MAP1B, EMILIN3, SORCS3, FECH, CAMK2N2, KDM1B,
CPLX3, LAPTM4B, SLC25A14, PEX5, SYN3, ROBO2, NCALD, CEP76, ABAT, INSM1, WDR83, PENK, PPAT, NHS, VPS4B, COQ7, RBP1, KIN, CDC123, MGRN1, POLR2B, LINC00261, IFT81, MBD2, FKBP1B,
RABIF, TRAT1, DCTN5, TGM3, LIG4, PRPF18, DYM, FH, FFAR4, EFR3B, XPO5, SOX2, TMEM176B, MTURN, DMC1, TAS2R14, IL5RA, CCSER2, HEPACAM2, SCN1A, TSR2, SYT17, CD47, CCDC152, FAM135B,
SCGN, MTMR2, METTL4, NR2F1, RGS7BP, VTA1, MLF2, DDX46, ZNF738, TEX9, ASCL1, PODXL2, C18orf54, FAM89B, DCX, ASXL3, TECTA, NECAB2, CEP112, LRRTM4, ST6GALNAC5, FLJ37201, CACNA2D1, SRRM4, DANCR,
DZIP3, HNRNPD, CLVS1, KIF3B, FBLL1, BTF3L4, FMR1NB, RUFY3, SEC14L5, CCR8, LOC81691, GTF2A1, EYA1, TMEM108, RRM1, SYN1, ZBED5, TUSC3, TRIM36, UNC13B, ONECUT2, SLC26A8, TRMT9B, HOXD1, SLC38A3,
EMG1, PRKN, DGKB, XRCC1, GRIA2, ARB2A, EIF2AK1, TBPL1, FAM171B, RNF144A, MARCHF5, ANKRD39, ZNF706, RIC3, MAGEA1, HES6, FBXO8, RTL8A, EIF2B5, IFT38, EYA2, GNL1, SNRPE, CACNA1E, PIAS2,
ABCG5, ZMYND10, UCN3, ZNF385B, JAM3, H3C8, ANK2, TOX3, PHF10, IRAK1BP1, KLHL32, KCNB2, RGS7, SUGT1P1, LOC643355, ARHGEF26, TMSB15A, POLI, GDI1, TXNL1, RPRD1A, TMEM151B, DLK1, ABRACL, TMOD2,
SMAP1, LRRC58, ACTN2, ARL3, STMN2, RNF183, KCNK3, NOL4, LOC100129361, PSMG2, PCDHB12, STMN3, CNKSR3, GNGT1, FDX2, MAGEF1, C1orf87, FBXL15, ZNF440, LRIG3, NICOL1, GSPT1, CDC5L, TCERG1L, CBLN2,
RBM8A, RAB11A, KCNN2, PCIF1, MZT1, MAGEC2, ATP5F1C, FAM221A

Low expression (375):
CALCOCO2, CEP120, ZCCHC9, SERTAD3, SRD5A3, ZBTB7A, PRMT9, SZT2, SLC25A37, ATG14, MKNK2, SNX2, CEPT1, WHAMM, ATG9A, MAN2C1, SERTAD1, ETFB, DNAJB14, NQO2, STYX, LOC100129104, NSMCE3, BICD2, MAN2A1,
PPIL3, WDR87, BLVRB, NUMB, KCTD18, FHOD1, ENOX2, NEDD4, ASAH1, VPS13D, EEF1D, IL11RA, SEL1L, NFAT5, AQR, KIF16B, PDLIM5, USP25, PEX13, CLSTN1, AKAP13, SUMF1, CSNK1G3, LOC100506731, MAMDC4,
CDYL, CDAN1, COQ2, MTM1, TMEM245, ADH5, SCAF4, SIDT2, ALDOB, SCN7A, ARHGAP10, RXRA, SERPINA10, PLEKHM2, ZBTB43, TMEM135, HELQ, PLIN3, PSMD5, DPP8, TBC1D9B, PNPLA1, METAP1, LOC442028, DNAJC17,
MLC1, IL6ST, LOC440117, LRRK2, LOC286177, SCLT1, RAP2B, TMEM38B, ACSS2, PHF7, NPY6RP, PPIB, PPP4R3B, GOLGA1, RABGAP1, ZNF106, UBE2D3, FEZ2, SBNO2, HDAC7, ST13, POLG, HEBP1, QSOX1, NANS,
BEND2, IRF9, CAB39, DENND1B, SLC1A5, ALAD, PURA, ADAMTS8, EFCAB14, IRF2, LOC440981, GRIA3, OSTF1, TMEM43, PDPR, LRRC19, KIFAP3, MIER1, CDK9, EPYC, SLC12A4, TRIOBP, TTC21A, SNX8, FER,
LOC642852, DECR1, NOTCH2, PSEN1, BHLHE40, S1PR4, COX19, CCNYL1, LATS2, LUZP1, HMGCL, MKNK1, FAM114A2, NBEAL1, EDEM3, ANKZF1, TRADD, PDXK, ADPGK, STK17A, ZNF217, PALS1, SIK2, LCAT, C19orf44,
AMIGO3, MAN1B1, HSPB7, RRBP1, LZIC, ZFP36L1, TRIP11, ADAM10, AGRN, FKTN, PIEZO1, TMEM175, SNHG8, SRSF8, ABRAXAS1, NAT1, CTSC, APBA3, CYP2R1, BCL6, MICA, RRAGC, OGFR, OTUD7B, DNPEP,
MAP3K8, C4orf33, LGALS9, LOC100507507, MRGPRX1, IFT27, SPG7, PRRT1, SFT2D2, TRAV20, NUDT9, ADAMTS20, KLHL20, TRIM14, PPARD, GIMAP7, PDIA4, ALDH4A1, CABP2, SLC35D1, HIVEP2, P4HA1, RGS1, CMPK1, MTF1,
LOC90834, USB1, LTBP4, MTRR, PCDH1, TMOD3, SUMF2, POU1F1, LOC145694, PEPD, GSTK1, NECAP2, SLC27A1, ZFP36L2, NEAT1, BCL2L13, INO80, SLC25A12, TEP1, LENG9, COMT, FBXW5, SNAPC1, ERLIN2, TSLIG3C,
RWDD3, USP40, OSTM1, LYPLAL1, PRDX6, CLCF1, LDLRAP1, LAMTOR3, PSPN, ASGR1, NRG2, SMURF1, CYP4A11, CCS, MIDEAS, GLG1, RRAS2, ABCA2, ARRDC2, PPP1R10, LOC285768, MON2, POU5F1P3, ARHGAP42, QTGAL,
TXN, ARPC2, ATF6B, MKX, DPP9, P3H1, INTS11, SHCBP1, GPR156, ERAP1, TTC1, ZBTB8B, CAST, SLC26A6, ALG2, ALPK1, RFT1, ERCC2, INPP5A, NFKBIZ, GORASP1, REEP6, DUOX1, TAP1, ZNFX1,
HELZ2, VEGFA, PIGY, NSUN4, BCL9L, C1orf53, ISG15, WNT2B, YAP1, JAK1, IL10RB, TUT7, DHODH, NPAS1, PPP2R5A, PILRB, ZG16, UBE4B, RAB37, PKD2, PKM, HSDL2, LDAF1, IGSF1, GM2A,
LINC01023, SEC31A, OSBPL5, ACSF3, TST, MOSPD2, RBMS1, ZNF707, GOLGA5, SLC2A11, TPCN1, WDR36, MTMR3, AHCYL1, NMNAT1, ST7-OT4, PCTP, NCSTN, SEPTIN6, GALNT1, STX17, ORC2, REST, TAP2, HRCT1,
SUFU, PHKB, ELK4, HLA-DMA, ITPRIP, ATP10D, CYP24A1, C19orf18, SNAP29, CINP, PCDH15, XPNPEP3, SLC38A10, SIAE, RALB, GOLGA4, CIB1, PRKAA1, MYH16, TCFL5, LINC00485, ZDHHC7, ARIH1, MSRA, MSX2,
PLA2G15, PSMB9, TPP1, WDR91, ADAMTS10, LRRC23, ZNF557, SPNS3, SELENOO, TPCN2, ADCK5, ZAP70, LGALS1, MTFMT, FPGS, DAP, THRAP3, DORIP1, TYW5, CTDSP1, FSCN2, LRP10, SEC24A, MORC2, TAF12
